Organism: Arabidopsis thaliana
Source: AGRIS AtRegNet (part 1 of 2)

DAP-seq targets, PMID 27203113 (5704):
4CL5, 5-FCL, A/N-InvB, A/N-InvD, AAE7, AAP1, AAT1, AATP1, ABA4, ABC4, ABCB1, ABCB12, ABCB16, ABCB18, ABCB19, ABCB23, ABCB6, ABCB7, ABCB9, ABCC11, ABCC13, ABCC2, ABCG1, ABCG17, ABCG2,
ABCG20, ABCG22, ABCG25, ABCG34, ABCG8, ABCI15, ABCI18, ABI4, ABI5, ABIL3, ABO3, ABR1, ACA.l, ACA11, ACA2, ACA6, ACA7, ACAT2, ACBP6, ACHT5, ACI1, ACO3, ACR1, ACR3, ACR4,
ACR5, ACR7, ACR8, ACS2, ACS5, ACS7, ACT12, ACT7, ACT8, ADF5, ADH1, ADPG1, ADS1, ADT5, AFB2, AFB3, AFB4, AFB5, AFH14, AFP2, AG, AGD1, AGG3, AGK2, AGL13,
AGL14, AGL17, AGL19, AGL20, AGL21, AGL26, AGL33, AGL44, AGL48, AGL53, AGL6, AGL72, AGL79, AGL83, AGL86, AGL87, AGL88, AGL90, AGL91, AGL92, AGL97, AGL99, AGO1, AGO10, AGO2,
AGO3, AGO4, AGO7, AGP1, AGP10, AGP24, AGP4, AGP41, AGP5, AGP7, AGT2, AGT3, AHG1, AHL1, AHL19, AHL20, AIB, AIF1, AIL6, AIR1, AIR3, AIRP1, AKR4C11, AL3, AL6,
AL7, ALA1, ALB3, ALD1, ALDH10A9, ALDH11A3, ALDH2B4, ALDH2B7, ALDH3H1, ALDH6B2, ALMT6, ALMT9, ALS3, ALY1, AMSH3, AMT1;2, AMT1;3, AMT1;4, AMT1;5, AMY3, AN3, ANAC026, ANAC087, ANK1, ANL2,
ANN6, ANNAT2, AO1, AOC3, AOP2, AOP3, AOX1A, AP19, AP4.3A, APE2, APG12B, APG7, APR1, APRR2, APS1, APS3, APS4, APT4, APX5, ARA-2, ARA12, ARA4, ARAB-1, ARCK1, ARD4,
AREB3, ARF1, ARF14, ARF1A1C, ARF9, ARFB1C, ARG1, ARI11, ARL1, ARLA1C, ARO4, ARPC3, ARR11, ARR6, ARR9, ARV2, AS2, ASD2, ASF1B, ASHH1, ASL15, ASN3, ASP4, ASP5, ASPGB1,
AST91, AT-HSFA5, AT14A, AT1G01150, AT1G01180, AT1G01310, AT1G01500, AT1G01990, AT1G02030, AT1G02074, AT1G02228, AT1G02290, AT1G02305, AT1G02460, AT1G02470, AT1G02590, AT1G02681, AT1G02710, AT1G02960, AT1G02965, AT1G03022, AT1G03070, AT1G03730, AT1G03890, AT1G04171,
AT1G04230, AT1G04360, AT1G04490, AT1G04660, AT1G05020, AT1G05140, AT1G05170, AT1G05240, AT1G05250, AT1G05270, AT1G05280, AT1G05290, AT1G05370, AT1G05930, AT1G05990, AT1G06090, AT1G06100, AT1G06135, AT1G06148, AT1G06250, AT1G06440, AT1G06510, AT1G06760, AT1G06860, AT1G06980,
AT1G06990, AT1G07050, AT1G07160, AT1G07280, AT1G07550, AT1G07615, AT1G07680, AT1G07705, AT1G07750, AT1G07760, AT1G07920, AT1G07930, AT1G08180, AT1G08210, AT1G08280, AT1G08340, AT1G08440, AT1G08580, AT1G08890, AT1G08900, AT1G08910, AT1G09060, AT1G09460, AT1G09483, AT1G09500,
AT1G09510, AT1G09575, AT1G09750, AT1G09812, AT1G09932, AT1G10000, AT1G10020, AT1G10180, AT1G10190, AT1G10490, AT1G10640, AT1G10650, AT1G10657, AT1G10660, AT1G10740, AT1G10747, AT1G10750, AT1G10770, AT1G11090, AT1G11112, AT1G11120, AT1G11185, AT1G11220, AT1G11360, AT1G11700,
AT1G11920, AT1G11925, AT1G12020, AT1G12080, AT1G12100, AT1G12130, AT1G12160, AT1G12250, AT1G12340, AT1G12380, AT1G12500, AT1G12530, AT1G12570, AT1G12630, AT1G12730, AT1G13130, AT1G13195, AT1G13310, AT1G13360, AT1G13605, AT1G13607, AT1G13610, AT1G13680, AT1G13970, AT1G14040,
AT1G14048, AT1G14090, AT1G14225, AT1G14330, AT1G14345, AT1G14470, AT1G14549, AT1G14580, AT1G14590, AT1G14686, AT1G14688, AT1G14730, AT1G15060, AT1G15490, AT1G15560, AT1G15670, AT1G15757, AT1G15772, AT1G16500, AT1G17010, AT1G17277, AT1G17340, AT1G17345, AT1G17400, AT1G17620,
AT1G17630, AT1G17830, AT1G17940, AT1G18280, AT1G18290, AT1G18390, AT1G18470, AT1G18760, AT1G18770, AT1G18780, AT1G18850, AT1G18871, AT1G19000, AT1G19110, AT1G19190, AT1G19230, AT1G19310, AT1G19320, AT1G19380, AT1G19394, AT1G19460, AT1G19500, AT1G19530, AT1G19560, AT1G19710,
AT1G19830, AT1G19835, AT1G19840, AT1G19900, AT1G19968, AT1G20040, AT1G20230, AT1G20250, AT1G20310, AT1G20430, AT1G20550, AT1G20740, AT1G20823, AT1G20875, AT1G20880, AT1G20967, AT1G20970, AT1G21000, AT1G21010, AT1G21020, AT1G21070, AT1G21140, AT1G21200, AT1G21370, AT1G21440,
AT1G21525, AT1G21660, AT1G21730, AT1G21864, AT1G21920, AT1G21950, AT1G21960, AT1G21990, AT1G22000, AT1G22040, AT1G22060, AT1G22065, AT1G22110, AT1G22160, AT1G22190, AT1G22490, AT1G22610, AT1G22700, AT1G22767, AT1G23037, AT1G23050, AT1G23149, AT1G23150, AT1G23205, AT1G23330,
AT1G23340, AT1G23390, AT1G23450, AT1G23724, AT1G23880, AT1G23910, AT1G24010, AT1G24095, AT1G24130, AT1G24300, AT1G24310, AT1G24440, AT1G24480, AT1G24530, AT1G24620, AT1G24657, AT1G24733, AT1G26240, AT1G26620, AT1G26680, AT1G26730, AT1G26761, AT1G26773, AT1G26796, AT1G26799,
AT1G26860, AT1G26921, AT1G26950, AT1G27020, AT1G27110, AT1G27120, AT1G27200, AT1G27220, AT1G27490, AT1G27530, AT1G27580, AT1G27660, AT1G27700, AT1G27850, AT1G28007, AT1G28020, AT1G28080, AT1G28100, AT1G28180, AT1G28240, AT1G28260, AT1G28400, AT1G28447, AT1G28620, AT1G29020,
AT1G29080, AT1G29090, AT1G29100, AT1G29120, AT1G29160, AT1G29210, AT1G29290, AT1G29620, AT1G29640, AT1G29660, AT1G29670, AT1G29790, AT1G29830, AT1G29870, AT1G30080, AT1G30090, AT1G30130, AT1G30280, AT1G30340, AT1G30350, AT1G30430, AT1G30470, AT1G30660, AT1G30670, AT1G30757,
AT1G30790, AT1G30820, AT1G30845, AT1G30860, AT1G30920, AT1G30940, AT1G30945, AT1G31030, AT1G31040, AT1G31050, AT1G31100, AT1G31110, AT1G31130, AT1G31245, AT1G31310, AT1G31400, AT1G31460, AT1G31530, AT1G31660, AT1G31690, AT1G31772, AT1G31850, AT1G31940, AT1G31983, AT1G32049,
AT1G32090, AT1G32110, AT1G32160, AT1G32172, AT1G32190, AT1G32460, AT1G32650, AT1G32670, AT1G32680, AT1G32690, AT1G32700, AT1G32710, AT1G32730, AT1G32910, AT1G32930, AT1G33070, AT1G33130, AT1G33190, AT1G33200, AT1G33380, AT1G33607, AT1G33760, AT1G33780, AT1G33785, AT1G33790,
AT1G33950, AT1G34050, AT1G34160, AT1G34200, AT1G34220, AT1G34230, AT1G34240, AT1G34250, AT1G34300, AT1G34330, AT1G34440, AT1G34530, AT1G34570, AT1G34640, AT1G34680, AT1G35170, AT1G35183, AT1G35186, AT1G35210, AT1G35220, AT1G35250, AT1G35290, AT1G35330, AT1G35333, AT1G35340,
AT1G35360, AT1G35420, AT1G35430, AT1G35450, AT1G35461, AT1G35480, AT1G35510, AT1G35513, AT1G35537, AT1G35560, AT1G35570, AT1G35612, AT1G35614, AT1G35630, AT1G35663, AT1G35735, AT1G35745, AT1G35760, AT1G35770, AT1G35790, AT1G35840, AT1G35920, AT1G35950, AT1G35990, AT1G35995,
AT1G36010, AT1G36030, AT1G36035, AT1G36050, AT1G36060, AT1G36070, AT1G36078, AT1G36100, AT1G36190, AT1G36280, AT1G36300, AT1G36360, AT1G36390, AT1G36395, AT1G36450, AT1G36485, AT1G36490, AT1G36510, AT1G36520, AT1G36570, AT1G36580, AT1G36630, AT1G36680, AT1G36915, AT1G36927,
AT1G36960, AT1G36990, AT1G37000, AT1G37012, AT1G37037, AT1G37080, AT1G37113, AT1G37933, AT1G38140, AT1G38185, AT1G39511, AT1G40074, AT1G40083, AT1G40093, AT1G40099, AT1G41860, AT1G41870, AT1G41930, AT1G42190, AT1G42385, AT1G42410, AT1G42430, AT1G42450, AT1G42470, AT1G42490,
AT1G42525, AT1G42530, AT1G42570, AT1G42580, AT1G42590, AT1G42602, AT1G42610, AT1G42655, AT1G42736, AT1G42852, AT1G43005, AT1G43020, AT1G43030, AT1G43040, AT1G43180, AT1G43195, AT1G43310, AT1G43330, AT1G43580, AT1G43610, AT1G43666, AT1G43667, AT1G43835, AT1G43840, AT1G43845,
AT1G43910, AT1G43940, AT1G43997, AT1G44020, AT1G44050, AT1G44094, AT1G44120, AT1G44180, AT1G44191, AT1G44224, AT1G44510, AT1G44608, AT1G44740, AT1G44760, AT1G44770, AT1G44790, AT1G44960, AT1G44970, AT1G45170, AT1G45207, AT1G45231, AT1G45545, AT1G45688, AT1G47265, AT1G47271,
AT1G47278, AT1G47370, AT1G47380, AT1G47389, AT1G47465, AT1G47670, AT1G47765, AT1G47860, AT1G47910, AT1G48100, AT1G48195, AT1G48230, AT1G48280, AT1G48290, AT1G48325, AT1G48490, AT1G48750, AT1G48820, AT1G49260, AT1G49290, AT1G49360, AT1G49470, AT1G49740, AT1G49850, AT1G49938,
AT1G49960, AT1G50020, AT1G50050, AT1G50140, AT1G50290, AT1G50590, AT1G50603, AT1G50730, AT1G50780, AT1G50930, AT1G51030, AT1G51035, AT1G51085, AT1G51090, AT1G51130, AT1G51172, AT1G51250, AT1G51350, AT1G51380, AT1G51538, AT1G51810, AT1G51870, AT1G51980, AT1G51990, AT1G52050,
AT1G52100, AT1G52155, AT1G52211, AT1G52315, AT1G52330, AT1G52350, AT1G52440, AT1G52550, AT1G52565, AT1G52610, AT1G52670, AT1G52680, AT1G52695, AT1G52696, AT1G52700, AT1G52857, AT1G52870, AT1G52990, AT1G53010, AT1G53025, AT1G53050, AT1G53100, AT1G53190, AT1G53265, AT1G53400,
AT1G53420, AT1G53543, AT1G53560, AT1G53610, AT1G54020, AT1G54035, AT1G54070, AT1G54095, AT1G54200, AT1G54445, AT1G54460, AT1G54500, AT1G54575, AT1G54620, AT1G54650, AT1G54660, AT1G54700, AT1G54770, AT1G54775, AT1G54890, AT1G54955, AT1G54980, AT1G55045, AT1G55140, AT1G55450,
AT1G55604, AT1G55710, AT1G55770, AT1G55830, AT1G55840, AT1G56020, AT1G56030, AT1G56090, AT1G56120, AT1G56145, AT1G56210, AT1G56220, AT1G56270, AT1G56400, AT1G56418, AT1G56423, AT1G56460, AT1G56553, AT1G56610, AT1G56630, AT1G56640, AT1G56680, AT1G57540, AT1G57620, AT1G57690,
AT1G57777, AT1G57830, AT1G58010, AT1G58040, AT1G58050, AT1G58120, AT1G58122, AT1G58230, AT1G58265, AT1G58390, AT1G58400, AT1G58643, AT1G59710, AT1G59722, AT1G59740, AT1G59800, AT1G59833, AT1G59920, AT1G59930, AT1G60010, AT1G60020, AT1G60060, AT1G60095, AT1G60150, AT1G60200,
AT1G60310, AT1G60330, AT1G60400, AT1G60460, AT1G60480, AT1G60580, AT1G60783, AT1G60900, AT1G61090, AT1G61100, AT1G61105, AT1G61260, AT1G61270, AT1G61310, AT1G61353, AT1G61550, AT1G61590, AT1G61660, AT1G61667, AT1G61685, AT1G61688, AT1G61760, AT1G61795, AT1G61840, AT1G61890,
AT1G61900, AT1G61930, AT1G61960, AT1G62075, AT1G62230, AT1G62301, AT1G62305, AT1G62421, AT1G62520, AT1G62660, AT1G62790, AT1G62840, AT1G62863, AT1G62886, AT1G62970, AT1G62975, AT1G63105, AT1G63230, AT1G63295, AT1G63300, AT1G63430, AT1G63480, AT1G63510, AT1G63640, AT1G63720,
AT1G63740, AT1G63850, AT1G63880, AT1G64140, AT1G64142, AT1G64250, AT1G64290, AT1G64300, AT1G64340, AT1G64355, AT1G64360, AT1G64380, AT1G64385, AT1G64470, AT1G64530, AT1G64583, AT1G64590, AT1G64710, AT1G64800, AT1G64830, AT1G64910, AT1G65180, AT1G65365, AT1G65481, AT1G65490,
AT1G65720, AT1G65830, AT1G65875, AT1G65920, AT1G65985, AT1G66180, AT1G66190, AT1G66220, AT1G66235, AT1G66250, AT1G66430, AT1G66460, AT1G66480, AT1G66540, AT1G66620, AT1G66690, AT1G66820, AT1G66852, AT1G66870, AT1G66890, AT1G66900, AT1G67000, AT1G67060, AT1G67200, AT1G67240,
AT1G67250, AT1G67280, AT1G67328, AT1G67340, AT1G67390, AT1G67400, AT1G67510, AT1G67530, AT1G67600, AT1G67640, AT1G67750, AT1G68070, AT1G68080, AT1G68250, AT1G68280, AT1G68430, AT1G68490, AT1G68552, AT1G68670, AT1G69030, AT1G69140, AT1G69160, AT1G69252, AT1G69420, AT1G69485,
AT1G69550, AT1G69590, AT1G69680, AT1G69818, AT1G69825, AT1G69860, AT1G69890, AT1G70010, AT1G70030, AT1G70209, AT1G70220, AT1G70380, AT1G70390, AT1G70400, AT1G70420, AT1G70518, AT1G70550, AT1G70581, AT1G70640, AT1G70770, AT1G70780, AT1G70782, AT1G70820, AT1G70944, AT1G71070,
AT1G71200, AT1G71320, AT1G71870, AT1G71900, AT1G71950, AT1G71970, AT1G72010, AT1G72180, AT1G72410, AT1G72420, AT1G72430, AT1G72490, AT1G72500, AT1G72510, AT1G72580, AT1G72590, AT1G73110, AT1G73210, AT1G73320, AT1G73325, AT1G73380, AT1G73430, AT1G73470, AT1G73570, AT1G73620,
AT1G73740, AT1G73760, AT1G73860, AT1G74010, AT1G74320, AT1G74470, AT1G74510, AT1G75090, AT1G75280, AT1G75360, AT1G75388, AT1G75400, AT1G75420, AT1G75510, AT1G75550, AT1G75590, AT1G75600, AT1G75670, AT1G75710, AT1G75717, AT1G75800, AT1G75970, AT1G76010, AT1G76065, AT1G76110,
AT1G76230, AT1G76460, AT1G76510, AT1G76660, AT1G76670, AT1G76720, AT1G76810, AT1G76830, AT1G76870, AT1G76880, AT1G76910, AT1G76940, AT1G76994, AT1G77145, AT1G77160, AT1G77280, AT1G77330, AT1G77580, AT1G77640, AT1G77700, AT1G77750, AT1G77765, AT1G77770, AT1G77880, AT1G77940,
AT1G77992, AT1G78020, AT1G78060, AT1G78140, AT1G78150, AT1G78310, AT1G78410, AT1G78420, AT1G78476, AT1G78520, AT1G78865, AT1G79030, AT1G79060, AT1G79100, AT1G79130, AT1G79160, AT1G79300, AT1G79420, AT1G80320, AT1G80450, AT1G80470, AT1G80510, AT1G80520, AT1G80720, AT1G80970,
AT2G01020, AT2G01023, AT2G01240, AT2G01310, AT2G01460, AT2G01480, AT2G01560, AT2G01580, AT2G01800, AT2G01810, AT2G01818, AT2G01820, AT2G01900, AT2G01920, AT2G01990, AT2G02060, AT2G02170, AT2G02205, AT2G02330, AT2G02630, AT2G02670, AT2G02830, AT2G02840, AT2G02870, AT2G02910,
AT2G02960, AT2G03010, AT2G03100, AT2G03200, AT2G03291, AT2G03320, AT2G03500, AT2G03510, AT2G03570, AT2G03650, AT2G03700, AT2G03790, AT2G03810, AT2G03860, AT2G03920, AT2G03930, AT2G03935, AT2G03955, AT2G03958, AT2G03960, AT2G03980, AT2G04033, AT2G04047, AT2G04063, AT2G04090,
AT2G04100, AT2G04115, AT2G04150, AT2G04230, AT2G04280, AT2G04300, AT2G04305, AT2G04480, AT2G04490, AT2G04510, AT2G04540, AT2G04675, AT2G04690, AT2G04710, AT2G04740, AT2G04800, AT2G04820, AT2G04860, AT2G05020, AT2G05025, AT2G05040, AT2G05090, AT2G05190, AT2G05220, AT2G05240,
AT2G05260, AT2G05310, AT2G05410, AT2G05510, AT2G05580, AT2G05640, AT2G05647, AT2G05670, AT2G05680, AT2G05700, AT2G05753, AT2G05760, AT2G05780, AT2G05786, AT2G05812, AT2G05830, AT2G05920, AT2G05970, AT2G06170, AT2G06260, AT2G06285, AT2G06303, AT2G06390, AT2G06450, AT2G06555,
AT2G06560, AT2G06562, AT2G06750, AT2G06822, AT2G06830, AT2G06845, AT2G06904, AT2G06906, AT2G06912, AT2G06930, AT2G06960, AT2G07020, AT2G07030, AT2G07110, AT2G07230, AT2G07270, AT2G07320, AT2G07395, AT2G07486, AT2G07550, AT2G07580, AT2G07620, AT2G07630, AT2G07635, AT2G07640,
AT2G07711, AT2G07750, AT2G07780, AT2G07789, AT2G07811, AT2G08986, AT2G09388, AT2G09850, AT2G09953, AT2G10030, AT2G10232, AT2G10253, AT2G10256, AT2G10260, AT2G10265, AT2G10440, AT2G10530, AT2G10537, AT2G10590, AT2G10611, AT2G10670, AT2G10760, AT2G10790, AT2G10830, AT2G10840,
AT2G10870, AT2G10921, AT2G10930, AT2G10931, AT2G10940, AT2G10965, AT2G10990, AT2G11110, AT2G11140, AT2G11165, AT2G11170, AT2G11180, AT2G11345, AT2G11440, AT2G11450, AT2G11485, AT2G11522, AT2G11600, AT2G11640, AT2G11800, AT2G11820, AT2G11830, AT2G11852, AT2G11870, AT2G11880,
AT2G12325, AT2G12400, AT2G12407, AT2G12410, AT2G12420, AT2G12440, AT2G12460, AT2G12475, AT2G12490, AT2G12500, AT2G12540, AT2G12590, AT2G12640, AT2G12660, AT2G12680, AT2G12730, AT2G12977, AT2G13116, AT2G13150, AT2G13175, AT2G13280, AT2G13310, AT2G13410, AT2G13431, AT2G13463,
AT2G13623, AT2G13706, AT2G13910, AT2G13980, AT2G14070, AT2G14190, AT2G14220, AT2G14247, AT2G14290, AT2G14350, AT2G14520, AT2G14535, AT2G14570, AT2G14605, AT2G14630, AT2G14710, AT2G14760, AT2G14810, AT2G14835, AT2G14840, AT2G14846, AT2G14910, AT2G14950, AT2G14990, AT2G15000,
AT2G15017, AT2G15020, AT2G15025, AT2G15170, AT2G15270, AT2G15318, AT2G15360, AT2G15560, AT2G15580, AT2G15590, AT2G15610, AT2G15740, AT2G15750, AT2G15815, AT2G15840, AT2G15950, AT2G15960, AT2G16010, AT2G16250, AT2G16340, AT2G16385, AT2G16410, AT2G16490, AT2G16505, AT2G16530,
AT2G16540, AT2G16592, AT2G16690, AT2G16730, AT2G16980, AT2G17000, AT2G17150, AT2G17160, AT2G17442, AT2G17460, AT2G17600, AT2G17705, AT2G17723, AT2G17740, AT2G17760, AT2G17830, AT2G17845, AT2G17850, AT2G17880, AT2G17960, AT2G18010, AT2G18162, AT2G18196, AT2G18210, AT2G18220,
AT2G18330, AT2G18370, AT2G18490, AT2G18540, AT2G18560, AT2G18600, AT2G18630, AT2G18690, AT2G18890, AT2G18969, AT2G18980, AT2G19050, AT2G19100, AT2G19160, AT2G19180, AT2G19220, AT2G19250, AT2G19300, AT2G19310, AT2G19320, AT2G19410, AT2G19530, AT2G19582, AT2G19790, AT2G19796,
AT2G19980, AT2G20010, AT2G20050, AT2G20080, AT2G20100, AT2G20280, AT2G20390, AT2G20463, AT2G20619, AT2G20870, AT2G21020, AT2G21188, AT2G21300, AT2G21420, AT2G21570, AT2G21655, AT2G21780, AT2G22122, AT2G22200, AT2G22335, AT2G22420, AT2G22426, AT2G22482, AT2G22520, AT2G22530,
AT2G22620, AT2G22760, AT2G22795, AT2G22802, AT2G22805, AT2G22880, AT2G22940, AT2G23020, AT2G23060, AT2G23067, AT2G23148, AT2G23230, AT2G23300, AT2G23330, AT2G23360, AT2G23440, AT2G23450, AT2G23520, AT2G23680, AT2G23700, AT2G23720, AT2G23755, AT2G23840, AT2G23910, AT2G23950,
AT2G24020, AT2G24080, AT2G24130, AT2G24170, AT2G24230, AT2G24240, AT2G24550, AT2G24560, AT2G24617, AT2G24693, AT2G24696, AT2G24761, AT2G24791, AT2G24834, AT2G24880, AT2G25025, AT2G25120, AT2G25150, AT2G25185, AT2G25190, AT2G25310, AT2G25312, AT2G25370, AT2G25460, AT2G25480,
AT2G25482, AT2G25510, AT2G25640, AT2G25690, AT2G25790, AT2G25800, AT2G25920, AT2G26110, AT2G26120, AT2G26130, AT2G26200, AT2G26240, AT2G26520, AT2G26690, AT2G26692, AT2G26695, AT2G26730, AT2G26790, AT2G26860, AT2G26920, AT2G27080, AT2G27130, AT2G27180, AT2G27229, AT2G27315,
AT2G27360, AT2G27430, AT2G27520, AT2G27535, AT2G27710, AT2G27775, AT2G28140, AT2G28220, AT2G28315, AT2G28330, AT2G28370, AT2G28400, AT2G28401, AT2G28460, AT2G28490, AT2G28510, AT2G28540, AT2G28570, AT2G28660, AT2G28680, AT2G28690, AT2G28710, AT2G28810, AT2G28920, AT2G28970,
AT2G29020, AT2G29360, AT2G29660, AT2G29670, AT2G29780, AT2G29970, AT2G29995, AT2G30020, AT2G30090, AT2G30115, AT2G30120, AT2G30220, AT2G30230, AT2G30300, AT2G30310, AT2G30380, AT2G30430, AT2G30505, AT2G30615, AT2G30670, AT2G30810, AT2G30933, AT2G30960, AT2G31100, AT2G31141,
AT2G31220, AT2G31240, AT2G31420, AT2G31540, AT2G31730, AT2G31940, AT2G32020, AT2G32150, AT2G32235, AT2G32240, AT2G32275, AT2G32340, AT2G32550, AT2G33175, AT2G33250, AT2G33280, AT2G33390, AT2G33490, AT2G33550, AT2G33710, AT2G33830, AT2G33850, AT2G34000, AT2G34010, AT2G34080,
AT2G34140, AT2G34160, AT2G34315, AT2G34340, AT2G34355, AT2G34510, AT2G34655, AT2G34670, AT2G34820, AT2G34890, AT2G35070, AT2G35200, AT2G35208, AT2G35280, AT2G35310, AT2G35637, AT2G35830, AT2G35850, AT2G35859, AT2G36030, AT2G36090, AT2G36410, AT2G36470, AT2G36680, AT2G36724,
AT2G36780, AT2G36792, AT2G36854, AT2G36950, AT2G36970, AT2G37035, AT2G37220, AT2G37290, AT2G37440, AT2G37530, AT2G37610, AT2G37650, AT2G37840, AT2G37950, AT2G37960, AT2G37980, AT2G38090, AT2G38250, AT2G38380, AT2G38480, AT2G38510, AT2G38780, AT2G38905, AT2G38920, AT2G38990,
AT2G39040, AT2G39130, AT2G39240, AT2G39360, AT2G39390, AT2G39400, AT2G39430, AT2G39445, AT2G39560, AT2G39640, AT2G39805, AT2G39975, AT2G39980, AT2G40004, AT2G40008, AT2G40070, AT2G40110, AT2G40130, AT2G40230, AT2G40240, AT2G40250, AT2G40260, AT2G40390, AT2G40520, AT2G40530,
AT2G40995, AT2G41270, AT2G41380, AT2G41670, AT2G41810, AT2G41820, AT2G41870, AT2G41890, AT2G41920, AT2G42080, AT2G42100, AT2G42300, AT2G42390, AT2G42420, AT2G42425, AT2G42910, AT2G43140, AT2G43150, AT2G43240, AT2G43340, AT2G43445, AT2G43470, AT2G43620, AT2G43800, AT2G43850,
AT2G43860, AT2G44070, AT2G44140, AT2G44210, AT2G44300, AT2G44340, AT2G44410, AT2G44600, AT2G44780, AT2G44820, AT2G44940, AT2G45290, AT2G45403, AT2G45460, AT2G45610, AT2G45720, AT2G45910, AT2G46050, AT2G46140, AT2G46170, AT2G46250, AT2G46360, AT2G46420, AT2G46490, AT2G46493,
AT2G46535, AT2G46550, AT2G46780, AT2G46930, AT2G46940, AT2G47050, AT2G47280, AT2G47350, AT2G47440, AT2G47540, AT2G47550, AT2G47670, AT2G47890, AT3G01015, AT3G01175, AT3G01240, AT3G01260, AT3G01322, AT3G01325, AT3G01410, AT3G01490, AT3G01730, AT3G01860, AT3G01890, AT3G01930,
AT3G01940, AT3G02010, AT3G02125, AT3G02160, AT3G02290, AT3G02500, AT3G02510, AT3G02610, AT3G02790, AT3G02890, AT3G03550, AT3G03670, AT3G03680, AT3G03700, AT3G03770, AT3G03852, AT3G04050, AT3G04150, AT3G04732, AT3G04750, AT3G04840, AT3G04854, AT3G04903, AT3G04920, AT3G04980,
AT3G05155, AT3G05165, AT3G05170, AT3G05220, AT3G05410, AT3G05440, AT3G05450, AT3G05500, AT3G05610, AT3G05685, AT3G05950, AT3G05980, AT3G05990, AT3G06070, AT3G06130, AT3G06200, AT3G06310, AT3G06330, AT3G06590, AT3G06610, AT3G06620, AT3G06660, AT3G06868, AT3G06990, AT3G07010,
AT3G07340, AT3G07350, AT3G07400, AT3G07570, AT3G07810, AT3G07840, AT3G07950, AT3G08030, AT3G08943, AT3G09000, AT3G09510, AT3G09830, AT3G09950, AT3G09990, AT3G10040, AT3G10180, AT3G10185, AT3G10290, AT3G10310, AT3G10320, AT3G10330, AT3G10460, AT3G10470, AT3G10580, AT3G10590,
AT3G10720, AT3G10760, AT3G10820, AT3G11130, AT3G11180, AT3G11290, AT3G11300, AT3G11350, AT3G11385, AT3G11405, AT3G11580, AT3G11930, AT3G12460, AT3G12510, AT3G12730, AT3G12830, AT3G12850, AT3G12930, AT3G13010, AT3G13130, AT3G13226, AT3G13227, AT3G13335, AT3G13435, AT3G13560,
AT3G13590, AT3G13594, AT3G13610, AT3G13670, AT3G13686, AT3G13690, AT3G13900, AT3G13980, AT3G14380, AT3G14395, AT3G14560, AT3G14800, AT3G15115, AT3G15260, AT3G15330, AT3G15470, AT3G15480, AT3G15490, AT3G15605, AT3G15650, AT3G15670, AT3G15690, AT3G15800, AT3G15980, AT3G16160,
AT3G16510, AT3G16680, AT3G16710, AT3G16840, AT3G16930, AT3G16940, AT3G17050, AT3G17110, AT3G17140, AT3G17155, AT3G17250, AT3G17265, AT3G17430, AT3G17550, AT3G17830, AT3G18230, AT3G18362, AT3G18460, AT3G18560, AT3G18620, AT3G18800, AT3G18840, AT3G18940, AT3G18950, AT3G18952,
AT3G19200, AT3G19370, AT3G19440, AT3G19530, AT3G19895, AT3G19920, AT3G20015, AT3G20030, AT3G20150, AT3G20300, AT3G20640, AT3G20650, AT3G20850, AT3G20900, AT3G20990, AT3G21010, AT3G21100, AT3G21360, AT3G21460, AT3G21620, AT3G21690, AT3G21710, AT3G21770, AT3G21910, AT3G21940,
AT3G21960, AT3G21970, AT3G22104, AT3G22133, AT3G22142, AT3G22160, AT3G22180, AT3G22230, AT3G22270, AT3G22410, AT3G22415, AT3G22540, AT3G22700, AT3G22730, AT3G22800, AT3G22810, AT3G22955, AT3G22961, AT3G22968, AT3G22970, AT3G23040, AT3G23060, AT3G23085, AT3G23180, AT3G23245,
AT3G23310, AT3G23450, AT3G23633, AT3G23650, AT3G23750, AT3G23840, AT3G23910, AT3G23930, AT3G23960, AT3G24060, AT3G24068, AT3G24120, AT3G24150, AT3G24180, AT3G24210, AT3G24230, AT3G24240, AT3G24250, AT3G24420, AT3G24460, AT3G24513, AT3G24518, AT3G24640, AT3G24670, AT3G24690,
AT3G24760, AT3G24790, AT3G24850, AT3G25182, AT3G25640, AT3G25700, AT3G25715, AT3G25750, AT3G25790, AT3G25795, AT3G25970, AT3G26050, AT3G26130, AT3G26134, AT3G26147, AT3G26260, AT3G26265, AT3G26380, AT3G26511, AT3G26530, AT3G26610, AT3G26700, AT3G26720, AT3G26770, AT3G26800,
AT3G26860, AT3G26930, AT3G26935, AT3G26950, AT3G27027, AT3G27050, AT3G27110, AT3G27150, AT3G27180, AT3G27200, AT3G27250, AT3G27327, AT3G27329, AT3G27350, AT3G27390, AT3G27416, AT3G27450, AT3G27470, AT3G27510, AT3G27590, AT3G27800, AT3G27809, AT3G27825, AT3G27831, AT3G27870,
AT3G27883, AT3G27884, AT3G27900, AT3G27980, AT3G28010, AT3G28040, AT3G28170, AT3G28220, AT3G28280, AT3G28295, AT3G28310, AT3G28321, AT3G28350, AT3G28540, AT3G28580, AT3G28640, AT3G28650, AT3G28780, AT3G28855, AT3G28900, AT3G28918, AT3G28923, AT3G28940, AT3G28956, AT3G29010,
AT3G29037, AT3G29105, AT3G29110, AT3G29120, AT3G29140, AT3G29152, AT3G29175, AT3G29210, AT3G29240, AT3G29252, AT3G29265, AT3G29340, AT3G29515, AT3G29560, AT3G29572, AT3G29580, AT3G29630, AT3G29634, AT3G29635, AT3G29647, AT3G29690, AT3G29760, AT3G29768, AT3G29771, AT3G29774,
AT3G29785, AT3G29790, AT3G29800, AT3G29830, AT3G29970, AT3G30120, AT3G30122, AT3G30147, AT3G30160, AT3G30170, AT3G30187, AT3G30190, AT3G30245, AT3G30250, AT3G30300, AT3G30320, AT3G30335, AT3G30345, AT3G30370, AT3G30390, AT3G30391, AT3G30430, AT3G30465, AT3G30510, AT3G30560,
AT3G30580, AT3G30705, AT3G30712, AT3G30716, AT3G30744, AT3G30747, AT3G30750, AT3G30760, AT3G30778, AT3G30780, AT3G30835, AT3G30839, AT3G30840, AT3G30847, AT3G30875, AT3G31312, AT3G31365, AT3G31422, AT3G31430, AT3G31460, AT3G31909, AT3G31970, AT3G32023, AT3G32032, AT3G32036,
AT3G32040, AT3G32047, AT3G32205, AT3G32210, AT3G32275, AT3G32387, AT3G32904, AT3G32917, AT3G32925, AT3G33004, AT3G33011, AT3G33055, AT3G33058, AT3G33103, AT3G33148, AT3G33163, AT3G33169, AT3G33528, AT3G39935, AT3G40640, AT3G41762, AT3G42140, AT3G42180, AT3G42190, AT3G42200,
AT3G42206, AT3G42240, AT3G42245, AT3G42280, AT3G42310, AT3G42316, AT3G42320, AT3G42390, AT3G42410, AT3G42433, AT3G42434, AT3G42440, AT3G42460, AT3G42557, AT3G42590, AT3G42630, AT3G42650, AT3G42656, AT3G42680, AT3G42690, AT3G42700, AT3G42712, AT3G42713, AT3G42780, AT3G42806,
AT3G42810, AT3G42886, AT3G42900, AT3G42922, AT3G42930, AT3G42970, AT3G43050, AT3G43120, AT3G43128, AT3G43141, AT3G43146, AT3G43158, AT3G43320, AT3G43352, AT3G43410, AT3G43425, AT3G43432, AT3G43442, AT3G43444, AT3G43540, AT3G43546, AT3G43572, AT3G43573, AT3G43583, AT3G43586,
AT3G43657, AT3G43660, AT3G43726, AT3G43730, AT3G43740, AT3G43750, AT3G43825, AT3G43832, AT3G43833, AT3G43870, AT3G43880, AT3G43890, AT3G43900, AT3G43970, AT3G43980, AT3G43990, AT3G44005, AT3G44006, AT3G44010, AT3G44080, AT3G44091, AT3G44093, AT3G44115, AT3G44117, AT3G44120,
AT3G44150, AT3G44190, AT3G44326, AT3G44605, AT3G44610, AT3G44640, AT3G44713, AT3G44780, AT3G44800, AT3G44810, AT3G44870, AT3G44950, AT3G44955, AT3G45030, AT3G45093, AT3G45180, AT3G45210, AT3G45243, AT3G45245, AT3G45252, AT3G45275, AT3G45285, AT3G45555, AT3G45560, AT3G45630,
AT3G45638, AT3G45690, AT3G45710, AT3G45850, AT3G45920, AT3G45935, AT3G46020, AT3G46110, AT3G46240, AT3G46270, AT3G46280, AT3G46310, AT3G46350, AT3G46410, AT3G46570, AT3G46700, AT3G46720, AT3G46810, AT3G46850, AT3G46990, AT3G47180, AT3G47200, AT3G47280, AT3G47380, AT3G47400,
AT3G47480, AT3G47510, AT3G47580, AT3G47610, AT3G48120, AT3G48131, AT3G48180, AT3G48205, AT3G48209, AT3G48460, AT3G48510, AT3G48515, AT3G48550, AT3G48630, AT3G48745, AT3G48860, AT3G49050, AT3G49130, AT3G49200, AT3G49300, AT3G49520, AT3G49550, AT3G49650, AT3G49744, AT3G49765,
AT3G49810, AT3G49930, AT3G49950, AT3G49960, AT3G50020, AT3G50040, AT3G50050, AT3G50320, AT3G50340, AT3G50560, AT3G50610, AT3G50620, AT3G50651, AT3G50665, AT3G50680, AT3G50695, AT3G50780, AT3G50850, AT3G50940, AT3G51057, AT3G51130, AT3G51150, AT3G51200, AT3G51390, AT3G51400,
AT3G51440, AT3G51670, AT3G51750, AT3G52260, AT3G52360, AT3G52510, AT3G52530, AT3G52605, AT3G52700, AT3G52830, AT3G52870, AT3G52920, AT3G52990, AT3G53010, AT3G53190, AT3G53400, AT3G53402, AT3G53550, AT3G53730, AT3G53820, AT3G53940, AT3G53950, AT3G53960, AT3G53990, AT3G54000,
AT3G54100, AT3G54760, AT3G54780, AT3G54940, AT3G55170, AT3G55230, AT3G55390, AT3G55420, AT3G55700, AT3G55735, AT3G55960, AT3G56220, AT3G56230, AT3G56310, AT3G56408, AT3G56580, AT3G56610, AT3G56870, AT3G57120, AT3G57200, AT3G57320, AT3G57420, AT3G57450, AT3G57680, AT3G57800,
AT3G57830, AT3G57880, AT3G57950, AT3G58180, AT3G58193, AT3G58250, AT3G58560, AT3G58640, AT3G58690, AT3G59200, AT3G59240, AT3G59340, AT3G59370, AT3G59460, AT3G59480, AT3G59620, AT3G59680, AT3G59765, AT3G59830, AT3G59845, AT3G59930, AT3G60670, AT3G60690, AT3G60770, AT3G61198,
AT3G61270, AT3G61300, AT3G61389, AT3G61560, AT3G61610, AT3G61770, AT3G61826, AT3G61900, AT3G61960, AT3G62000, AT3G62050, AT3G62097, AT3G62220, AT3G62260, AT3G62336, AT3G62499, AT3G62570, AT3G62650, AT3G62725, AT3G62900, AT3G63210, AT3G63240, AT4G00070, AT4G00124, AT4G00170,
AT4G00300, AT4G00342, AT4G00610, AT4G00750, AT4G00755, AT4G00880, AT4G01130, AT4G01180, AT4G01280, AT4G01410, AT4G01530, AT4G01610, AT4G01671, AT4G01890, AT4G01925, AT4G01960, AT4G02100, AT4G02120, AT4G02140, AT4G02170, AT4G02190, AT4G02485, AT4G02490, AT4G02540, AT4G02555,
AT4G02660, AT4G02715, AT4G02750, AT4G02910, AT4G02930, AT4G02950, AT4G03380, AT4G03530, AT4G03540, AT4G03695, AT4G03728, AT4G03740, AT4G03811, AT4G03820, AT4G03823, AT4G03824, AT4G03827, AT4G03920, AT4G03940, AT4G04050, AT4G04077, AT4G04120, AT4G04130, AT4G04145, AT4G04167,
AT4G04175, AT4G04270, AT4G04293, AT4G04296, AT4G04310, AT4G04315, AT4G04393, AT4G04426, AT4G04545, AT4G04601, AT4G04632, AT4G04730, AT4G04745, AT4G04760, AT4G04953, AT4G04957, AT4G04960, AT4G04985, AT4G05018, AT4G05160, AT4G05170, AT4G05250, AT4G05430, AT4G05490, AT4G05494,
AT4G05502, AT4G05505, AT4G05585, AT4G05594, AT4G05620, AT4G05630, AT4G06498, AT4G06538, AT4G06552, AT4G06553, AT4G06568, AT4G06570, AT4G06571, AT4G06579, AT4G06616, AT4G06632, AT4G06635, AT4G06636, AT4G06639, AT4G06642, AT4G06644, AT4G06646, AT4G06650, AT4G06652, AT4G06660,
AT4G06674, AT4G06700, AT4G06744, AT4G06750, AT4G07031, AT4G07324, AT4G07339, AT4G07380, AT4G07425, AT4G07495, AT4G07521, AT4G07664, AT4G07750, AT4G07770, AT4G07803, AT4G07812, AT4G07840, AT4G07862, AT4G07931, AT4G07935, AT4G07940, AT4G07944, AT4G07946, AT4G08033, AT4G08091

Transcription factor: HB34 (AT3G28920)
